Compound: PD231203
Species: Homo sapiens
Database: Probes & Drugs

Targets (7):
- KMT2A (lysine methyltransferase 2A): biochemical pActivity 4.4
- NPSR1 (neuropeptide S receptor 1): biochemical pActivity 4.5
- ALDH1A1 (aldehyde dehydrogenase 1 family member A1): biochemical pActivity 4.4
- MEN1 (menin 1): biochemical pActivity 4.4
- RORC (RAR related orphan receptor C): biochemical pActivity 4.9
- MAPT (microtubule associated protein tau): biochemical pActivity 5.95
- LMNA (lamin A/C): biochemical pActivity 4.9
